BIOCARTA_ECM_PATHWAY
Homo sapiens, MSigDB 2026.2.Hs, BioCarta pathways

Erk and PI-3 Kinase Are Necessary for Collagen Binding in Corneal Epithelia. Activation of the MAPK kinase pathway has been identified as a mechanism that integrins use to regulate gene expression leading to cell shape changes during cell spreading or migration Epithelial cells respond to extracellular matrix (ECM) cause integrin-mediated FAK phosphorylation that in turn phosphorylates the surrounding proteins (paxillin, Fyn/shc, and src) and leads to signal amplification. FAK also binds PI-3 kinase and is upstream of the MAP kinase pathway. When MAPkinase or PI-3 kinase was inhibited, actin reorganization was blocked. Src phosphorylates p190RhoGAP, inactivating its GAP function that may allow RhoGTP to stay active longer, promoting further signal amplification. Activated RhoGTP binds to downstream kinases such as Rho-associated coiled coil-containing protein kinase (p160ROCK) and p140 diaphanous (p140Dia) to increase actin polymerization and contraction. Actin reorganization assists integrin clustering, allowing more ECM binding that increase FAK phosphorylation and other signal transduction events.

Members (19):
ARHGAP5, DIAPH1, FYN, GSN, HRAS, ITGB1, MAP2K1, MAPK1, MAPK3, MYL2, PFN1, PIK3CA, PIK3CG, PIK3R1, RAF1, RHOA, ROCK1, SHC1, TLN1
